Gene list: TG(20:3(5Z,8Z,11Z)/22:6(4Z,7Z,10Z,13Z,16Z,19Z)/22:6(4Z,7Z,10Z,13Z,16Z,19Z))
Species: Homo sapiens
Database: Harmonizome dataset HMDB Metabolites of Enzymes
Link: http://www.hmdb.ca/metabolites/HMDB51389
Set type: metabolite
Association: protein-metabolite associations by manual literature curation
Measurement: association by literature curation

Genes (34):
LIPC, LIPA, MOGAT1, P4HB, CPT1A, MOGAT2, APOA1, MTTP, CETP, CPT2, MGLL, LPL, PNPLA4, DGAT1, LIPF, DGAT2, CPT1B, PNLIP, APOC3, PNLIPRP2, LIPG, CD36, MOGAT3, PNPLA3, CES1,
SLC27A1, LIPE, CEL, APOE, APOA4, APOA5, PLB1, APOB, PNLIPRP1
